SIN3A_HepG2_hg19_2 (part 3 of 4)
Homo sapiens, Harmonizome dataset ENCODE Transcription Factor Binding Site Profiles

Set type: transcription factor binding site profile
Association: gene-transcription factor binding site profile associations by binding of transcription factor near transcription start site of gene in cell line
Measurement: transcription factor DNA-binding by ChIP-seq

Genes, continued:
MRPL45, MRPL45P2, MRPL46, MRPL47, MRPL48, MRPL49, MRPL50, MRPL51, MRPL52, MRPL53, MRPL54, MRPL55, MRPL57, MRPL58, MRPL9, MRPS10, MRPS11, MRPS12, MRPS14, MRPS15, MRPS16, MRPS17, MRPS18A, MRPS18C, MRPS2,
MRPS21, MRPS22, MRPS23, MRPS24, MRPS25, MRPS26, MRPS27, MRPS28, MRPS31, MRPS33, MRPS34, MRPS35, MRPS5, MRPS6, MRPS7, MRPS9, MRRF, MRS2, MRTFA, MRTFB, MRTO4, MSANTD2, MSANTD4, MSH2, MSH3,
MSH6, MSI2, MSL1, MSL2, MSMO1, MSRA, MSRB1, MSRB2, MST1, MST1L, MST1P2, MSTO1, MSTO2P, MSX1, MT2A, MTA1, MTA2, MTAP, MTARC1, MTARC2, MTBP, MTCH1, MTCH2, MTCP1, MTERF1,
MTERF2, MTERF3, MTERF4, MTF1, MTF2, MTFMT, MTFP1, MTFR1, MTFR1L, MTFR2, MTG1, MTG2, MTHFD1, MTHFD1L, MTHFD2, MTHFD2L, MTHFR, MTHFS, MTHFSD, MTIF2, MTIF3, MTMR1, MTMR10, MTMR12, MTMR14,
MTMR2, MTMR3, MTMR4, MTMR6, MTMR9, MTNAP1, MTO1, MTOR, MTPAP, MTPN, MTR, MTRES1, MTREX, MTRF1, MTRF1L, MTRFR, MTRNR2L1, MTRNR2L10, MTRNR2L2, MTRNR2L3, MTRNR2L4, MTRNR2L6, MTRNR2L8, MTRR, MTSS2,
MTTP, MTURN, MTUS1, MTX1, MTX2, MUC1, MUL1, MUS81, MUTYH, MVB12A, MVD, MVK, MVP, MX1, MXD1, MXD3, MXD4, MXI1, MXRA7, MXRA8, MYADM, MYBBP1A, MYBL1, MYBL2, MYC,
MYCBP, MYCBP2, MYD88, MYDGF, MYG1, MYH10, MYH7B, MYH9, MYL12A, MYL12B, MYL6, MYL6B, MYLIP, MYLK-AS1, MYNN, MYO18A, MYO19, MYO1A, MYO1B, MYO1C, MYO1D, MYO1E, MYO6, MYO7A, MYO9A,
MYO9B, MYORG, MYSM1, MZF1, MZT1, MZT2A, MZT2B, N4BP1, N4BP2, N4BP2L1, N4BP2L2, NAA15, NAA16, NAA20, NAA25, NAA30, NAA35, NAA38, NAA40, NAA50, NAA60, NAA80, NAAA, NAB1, NAB2,
NABP1, NABP2, NACA, NACC1, NACC2, NADK, NADK2, NADSYN1, NAE1, NAF1, NAGA, NAGK, NAGLU, NAGPA, NAGS, NAIF1, NALF2, NAMPT, NANOS1, NANP, NANS, NAP1L1, NAP1L4, NAPA, NAPB,
NAPG, NARF, NARS1, NARS2, NASP, NAT10, NAT14, NAT8, NAT9, NATD1, NAXD, NAXE, NBAS, NBEAL1, NBEAL2, NBN, NBPF1, NBPF11, NBPF15, NBPF3, NBPF9, NBR1, NBR2, NCAPD2, NCAPD3,
NCAPG, NCAPG2, NCAPH, NCAPH2, NCBP1, NCBP2, NCBP3, NCDN, NCEH1, NCK1, NCKAP1, NCKAP5L, NCKIPSD, NCLN, NCOA2, NCOA3, NCOA4, NCOA5, NCOA6, NCOA7, NCOR1, NCR3LG1, NCSTN, NDC1, NDC80,
NDE1, NDEL1, NDFIP2, NDOR1, NDRG1, NDRG3, NDST2, NDUFA1, NDUFA10, NDUFA11, NDUFA12, NDUFA13, NDUFA2, NDUFA3, NDUFA5, NDUFA6, NDUFA7, NDUFA9, NDUFAB1, NDUFAF1, NDUFAF2, NDUFAF3, NDUFAF4, NDUFAF5, NDUFAF6,
NDUFAF7, NDUFAF8, NDUFB1, NDUFB10, NDUFB2, NDUFB3, NDUFB5, NDUFB6, NDUFB7, NDUFB9, NDUFC1, NDUFC2, NDUFC2-KCTD14, NDUFS1, NDUFS2, NDUFS3, NDUFS4, NDUFS5, NDUFS6, NDUFS7, NDUFS8, NDUFV1, NDUFV2, NDUFV3, NEAT1,
NECAB3, NECAP1, NECAP2, NECTIN2, NECTIN3, NEDD1, NEDD4, NEDD4L, NEDD8, NEDD8-MDP1, NEIL1, NEIL2, NEIL3, NEK1, NEK10, NEK11, NEK2, NEK4, NEK5, NEK6, NEK7, NEK8, NEK9, NELFA, NELFB,
NELFCD, NEMF, NEMP1, NEMP2, NEO1, NES, NET1, NEU1, NEU3, NEU4, NEURL1B, NEURL2, NEURL4, NF2, NFAT5, NFATC2IP, NFATC3, NFATC4, NFE2L1, NFE2L2, NFIA, NFIL3, NFKB1, NFKB2, NFKBIA,
NFKBIB, NFKBID, NFKBIE, NFKBIL1, NFRKB, NFS1, NFU1, NFX1, NFXL1, NFYA, NFYB, NFYC, NGEF, NGLY1, NGRN, NHEJ1, NHERF1, NHERF2, NHLRC2, NHLRC3, NHLRC4, NHP2, NHSL1, NHSL1-AS1, NIBAN2,
NICN1, NID1, NIF3L1, NIFK, NINJ1, NINL, NIP7, NIPA1, NIPA2, NIPAL2, NIPAL3, NIPBL, NIPSNAP2, NIPSNAP3A, NISCH, NIT1, NIT2, NKAP, NKAPD1, NKAPP1, NKD1, NKIRAS1, NKIRAS2, NKTR, NLE1,
NLK, NLN, NLRP14, NMB, NMD3, NME1, NME1-NME2, NME2, NME3, NME4, NME6, NME7, NMNAT1, NMRAL1, NMRK1, NMT1, NMT2, NNT, NOA1, NOAZFP, NOB1, NOC2L, NOC3L, NOC4L, NOCT,
NOD1, NOL10, NOL11, NOL12, NOL3, NOL4L, NOL6, NOL7, NOL8, NOL9, NOLC1, NOM1, NOMO1, NOMO2, NOMO3, NOP10, NOP14, NOP14-AS1, NOP16, NOP2, NOP53, NOP56, NOP58, NOP9, NOPCHAP1,
NOS1AP, NOSIP, NOTCH2, NOTCH2NLA, NOTUM, NOXA1, NPAS2, NPAS4, NPAT, NPC1, NPC1L1, NPC2, NPDC1, NPEPPS, NPHP1, NPHP3, NPHP3-ACAD11, NPHP3-AS1, NPHP4, NPIPB3, NPLOC4, NPM1, NPM2, NPM3, NPPB,
NPRL2, NPTN, NPTXR, NQO1, NQO2, NR0B2, NR1D1, NR1D2, NR1H2, NR1H3, NR1H4, NR2C2, NR2C2AP, NR2F1, NR2F6, NR4A3, NR6A1, NRAS, NRBF2, NRBP1, NRBP2, NRDC, NRDE2, NRF1, NRIP1,
NRM, NRSN1, NRSN2, NSA2, NSD2, NSD3, NSDHL, NSF, NSFL1C, NSL1, NSMCE1, NSMCE2, NSMCE4A, NSMF, NSUN2, NSUN3, NSUN4, NSUN5, NSUN5P1, NSUN5P2, NSUN6, NT5C, NT5C2, NT5C3A, NT5C3B,
NT5DC1, NT5DC2, NT5DC3, NT5M, NTAN1, NTAQ1, NTHL1, NTMT1, NTRK1, NTSR2, NUB1, NUBP1, NUBP2, NUBPL, NUCB1, NUCB2, NUCKS1, NUCLEOLIN, NUDC, NUDCD1, NUDCD2, NUDCD3, NUDT1, NUDT13, NUDT15,
NUDT16, NUDT16L1, NUDT18, NUDT19, NUDT2, NUDT21, NUDT22, NUDT3, NUDT4, NUDT4B, NUDT5, NUDT6, NUDT7, NUDT8, NUDT9, NUF2, NUFIP1, NUFIP2, NUMA1, NUMB, NUP107, NUP133, NUP153, NUP155, NUP160,
NUP188, NUP205, NUP214, NUP35, NUP37, NUP42, NUP43, NUP50, NUP54, NUP58, NUP62, NUP62CL, NUP85, NUP88, NUP93, NUP98, NUS1, NUSAP1, NUTF2, NVL, NXF1, NXN, NXPH3, NXT1, OAF,
OARD1, OAS3, OAT, OAZ1, OAZ2, OAZ3, OBI1, OBSL1, OCEL1, OCLN, ODAD1, ODAD3, ODAD4, ODC1, ODF2, ODR4, OFD1, OGA, OGDH, OGDHL, OGFOD1, OGFOD2, OGFOD3, OGFR, OGG1,
OGT, OIP5, OIP5-AS1, OLA1, OLMALINC, OMA1, ONECUT2, OPA1, OPA3, OPLAH, OPN3, OPTN, OR1E1, OR1E2, OR4C46, OR4F16, OR4F21, OR4F29, OR4F3, ORAI1, ORAI2, ORAI3, ORC1, ORC2, ORC3,
ORC4, ORC5, ORC6, ORM1, ORM2, ORMDL1, ORMDL2, ORMDL3, OS9, OSBP, OSBPL10, OSBPL11, OSBPL2, OSBPL3, OSBPL7, OSBPL8, OSBPL9, OSCP1, OSER1, OSGEP, OSGEPL1, OSGIN1, OSGIN2, OSMR, OST4,
OSTC, OSTF1, OSTM1, OTOAP1, OTUB1, OTUD1, OTUD4, OTUD6B, OTUD7B, OTULIN, OTX1, OVCA2, OXA1L, OXLD1, OXNAD1, OXSM, OXSR1, P2RX4, P2RX6P, P3H1, P3H4, P4HA1, P4HA2, P4HB, PA2G4,
PAAF1, PABIR1, PABIR2, PABIR3, PABPC1, PABPC1L, PABPC4, PABPN1, PACC1, PACRG, PACRGL, PACS1, PACS2, PACSIN2, PACSIN3, PAF1, PAFAH1B1, PAFAH1B2, PAFAH1B3, PAFAH2, PAG1, PAGR1, PAH, PAICS, PAIP1,
PAIP2, PAK1IP1, PAK2, PAK4, PALB2, PALS1, PAM16, PAN2, PAN3, PAN3-AS1, PANK1, PANK2, PANK3, PANX1, PANX2, PAOX, PAPOLA, PAPOLG, PAPSS1, PAQR3, PAQR4, PAQR8, PARD3, PARD6A, PARD6B,
PARG, PARK7, PARL, PARN, PARP1, PARP10, PARP11, PARP12, PARP14, PARP16, PARP2, PARP3, PARP4, PARP8, PARP9, PARPBP, PARS2, PASD1, PASK, PATJ, PATL1, PATZ1, PAWR, PAXBP1, PAXBP1-AS1,
PAXIP1, PAXX, PBDC1, PBK, PBLD, PBRM1, PBX2, PBX3, PC, PCBD1, PCBP1, PCBP1-AS1, PCBP2, PCBP4, PCCA, PCCB, PCDHB13, PCED1A, PCF11, PCGF2, PCGF5, PCGF6, PCID2, PCIF1, PCK1,
PCK2, PCLAF, PCM1, PCMT1, PCMTD1, PCMTD2, PCNA, PCNA-AS1, PCNP, PCNT, PCNX1, PCNX3, PCNX4, PCOTH, PCSK1, PCSK4, PCSK6, PCSK7, PCSK9, PCTP, PCYOX1, PCYT1A, PCYT2, PDAP1, PDCD10,
PDCD11, PDCD2, PDCD2L, PDCD4, PDCD5, PDCD6, PDCD6IP, PDCD7, PDCL, PDCL3, PDE12, PDE3B, PDE4A, PDE6D, PDE8A, PDF, PDGFA, PDGFB, PDHA1, PDHB, PDHX, PDIA3, PDIA4, PDIA5, PDIA6,
PDIK1L, PDK1, PDK2, PDLIM5, PDLIM7, PDP1, PDP2, PDPK1, PDPR, PDRG1, PDS5A, PDS5B, PDSS1, PDSS2, PDXDC1, PDXDC2P-NPIPB14P, PDXK, PDXP, PDZD11, PDZD7, PDZD8, PEAK1, PEBP1, PECR, PEDS1,
PEDS1-UBE2V1, PEF1, PEG10, PEG3, PELI1, PELI3, PELO, PELP1, PEMT, PEPD, PER2, PERM1, PERP, PES1, PET100, PET117, PEX1, PEX10, PEX11A, PEX11B, PEX12, PEX13, PEX14, PEX16, PEX19,
PEX2, PEX26, PEX3, PEX39, PEX5, PEX6, PFAS, PFDN2, PFDN5, PFKFB2, PFKFB4, PFKL, PFKM, PFN1, PFN1P2, PFN2, PFN4, PGAM1, PGAM5, PGAP1, PGAP2, PGAP3, PGAP6, PGBD1, PGBD2,
PGBD4, PGD, PGF, PGGT1B, PGK1, PGLS, PGM1, PGM2, PGM3, PGP, PGPEP1, PGRMC1, PGRMC2, PGS1, PHACTR4, PHAF1, PHAX, PHB1, PHB2, PHC1, PHC3, PHETA1, PHF1, PHF10, PHF12,
PHF13, PHF14, PHF19, PHF20, PHF20L1, PHF21A, PHF23, PHF5A, PHF7, PHGDH, PHIP, PHKA2, PHKB, PHKG2, PHLDA1, PHLDA3, PHLDB3, PHLPP1, PHOSPHO2, PHOSPHO2-KLHL23, PHPT1, PHRF1, PHTF1, PHTF2, PHYH,
PHYHIPL, PHYKPL, PI4K2A, PI4K2B, PI4KA, PI4KAP2, PI4KB, PIAS1, PIAS3, PIAS4, PIBF1, PICALM, PIDD1, PIERCE1, PIEZO1, PIF1, PIGA, PIGB, PIGF, PIGG, PIGH, PIGK, PIGL, PIGM, PIGN,
PIGO, PIGP, PIGQ, PIGS, PIGT, PIGU, PIGV, PIGW, PIGX, PIGY, PIH1D1, PIH1D2, PIK3C3, PIK3CA, PIK3IP1, PIK3R1, PIK3R2, PIK3R3, PIK3R4, PIKFYVE, PILRB, PIM1, PIM2, PIM3, PIMREG,
PIN1, PIN4, PINK1, PINX1, PIP4K2A, PIP4K2B, PIP4K2C, PIP4P1, PIP4P2, PIP5K1A, PIP5K1B, PIP5K1C, PISD, PITHD1, PITPNA, PITPNB, PITPNC1, PITPNM1, PITRM1, PITX3, PJA2, PJVK, PKD1, PKD1P1, PKDCC,
PKIB, PKIG, PKLR, PKM, PKMYT1, PKN2, PKN3, PKP2, PKP3, PKP4, PLA2G10, PLA2G12A, PLA2G15, PLA2G4C, PLA2G6, PLAA, PLAG1, PLAGL1, PLAGL2, PLAUR, PLBD2, PLCB1, PLCB3, PLCG1, PLCL1,
PLCXD1, PLCXD2, PLD1, PLD2, PLD3, PLD6, PLEC, PLEKHA2, PLEKHA3, PLEKHA7, PLEKHA8, PLEKHB2, PLEKHF2, PLEKHG2, PLEKHG4, PLEKHG6, PLEKHH3, PLEKHJ1, PLEKHM1P1, PLEKHM2, PLEKHM3, PLEKHO2, PLGRKT, PLIN2, PLIN3,
PLIN5, PLK1, PLK2, PLK3, PLK4, PLLP, PLOD1, PLOD2, PLOD3, PLPBP, PLPP1, PLPP3, PLPP5, PLPP6, PLPPR3, PLRG1, PLS1, PLSCR1, PLSCR3, PLTP, PLXNB1, PLXNB2, PLXNC1, PLXND1, PM20D2,
PMEL, PMF1, PMF1-BGLAP, PML, PMM1, PMM2, PMPCA, PMPCB, PMS1, PMS2, PMS2P1, PMS2P2, PMS2P3, PMS2P4, PMS2P5, PNISR, PNKD, PNKP, PNMA1, PNN, PNO1, PNP, PNPLA2, PNPLA3, PNPLA4,
PNPLA6, PNPLA7, PNPLA8, PNPO, PNPT1, PNRC1, PNRC2, POC1A, POC1B, POC1B-GALNT4, POC5, PODNL1, PODXL2, POFUT1, POFUT2, POFUT3, POFUT4, POGK, POGLUT1, POGLUT2, POLA1, POLA2, POLB, POLD1, POLD2,
POLD3, POLD4, POLDIP2, POLDIP3, POLE, POLE2, POLE3, POLE4, POLG, POLG2, POLH, POLI, POLK, POLL, POLM, POLQ, POLR1A, POLR1B, POLR1C, POLR1D, POLR1E, POLR1F, POLR1G, POLR1H, POLR2A,
POLR2B, POLR2C, POLR2D, POLR2E, POLR2F, POLR2G, POLR2H, POLR2I, POLR2J, POLR2J2, POLR2J3, POLR2J4, POLR2K, POLR2L, POLR2M, POLR3A, POLR3B, POLR3C, POLR3D, POLR3E, POLR3F, POLR3G, POLR3GL, POLR3H, POLR3K,
POLRMT, POM121, POM121C, POM121L4P, POM121L8P, POMK, POMP, POMT1, POMT2, POMZP3, PON3, POP1, POP4, POP5, POP7, POR, PORCN, POTEF, POU2F1, POU4F1, POU6F1, PPA1, PPAN, PPAN-P2RY11, PPARA,
PPARD, PPARG, PPARGC1A, PPAT, PPCDC, PPCS, PPFIA1, PPFIA3, PPFIBP1, PPFIBP2, PPHLN1, PPIA, PPIAL4A, PPIAL4C, PPIAL4D, PPIAL4E, PPIAL4F, PPIAL4G, PPIB, PPIC, PPID, PPIF, PPIG, PPIH, PPIL1,
PPIL2, PPIL3, PPIL4, PPIL6, PPIP5K1, PPL, PPM1B, PPM1D, PPM1F, PPM1G, PPM1H, PPM1J, PPM1K, PPM1N, PPME1, PPOX, PPP1CA, PPP1CB, PPP1CC, PPP1R12A, PPP1R12B, PPP1R12C, PPP1R13B, PPP1R13L, PPP1R14B,
PPP1R15A, PPP1R15B, PPP1R2, PPP1R21, PPP1R26, PPP1R27, PPP1R35, PPP1R37, PPP1R3C, PPP1R3D, PPP1R3E, PPP1R42, PPP1R7, PPP1R8, PPP1R9A, PPP1R9B, PPP2CA, PPP2CB, PPP2R1A, PPP2R1B, PPP2R2A, PPP2R3B, PPP2R3C, PPP2R5A, PPP2R5B,
PPP2R5C, PPP2R5E, PPP3CA, PPP3CA-DT, PPP3CB, PPP3CC, PPP3R1, PPP4C, PPP4R1L, PPP4R2, PPP4R3A, PPP4R3B, PPP4R4, PPP5C, PPP6C, PPP6R1, PPP6R2, PPP6R3, PPRC1, PPT1, PPTC7, PPWD1, PQBP1, PRADC1, PRC1,
PRCC, PRCP, PRDM10, PRDM10-DT, PRDM15, PRDM4, PRDX1, PRDX2, PRDX4, PRDX5, PRDX6, PREB, PRELID1, PRELID2, PREP, PREPL, PRH1-PRR4, PRICKLE3, PRICKLE4, PRIM1, PRIM2, PRIMPOL, PRKAA1, PRKAA2, PRKAB1,
PRKAB2, PRKACA, PRKACB, PRKAG1, PRKAR1A, PRKAR1B, PRKAR2A, PRKAR2B, PRKCA, PRKCD, PRKCE, PRKCI, PRKCSH, PRKCZ, PRKD2, PRKDC, PRKN, PRKRA, PRKRIP1, PRKY, PRMT1, PRMT2, PRMT2IP, PRMT3, PRMT5,
PRMT7, PRMT9, PRNP, PROCA1, PRODH2, PRORP, PRORSD1P, PROSER1, PROSER3, PROX1, PRP4K, PRPF18, PRPF19, PRPF3, PRPF31, PRPF38A, PRPF38B, PRPF39, PRPF4, PRPF40A, PRPF40B, PRPF6, PRPF8, PRPS1, PRPSAP1,
PRPSAP2, PRR11, PRR12, PRR13, PRR14, PRR14L, PRR19, PRR20A, PRR20B, PRR20C, PRR20D, PRR20E, PRR29, PRR35, PRR5-ARHGAP8, PRR7, PRRC1, PRRG2, PRRT2, PRSS27, PRTG, PRUNE1, PRXL2A, PRXL2B, PRXL2C,
PSAP, PSAT1, PSCA, PSD, PSD3, PSEN1, PSEN2, PSENEN, PSG4, PSG8, PSG9, PSKH1, PSMA1, PSMA2, PSMA3, PSMA3-AS1, PSMA4, PSMA5, PSMA6, PSMA7, PSMB1, PSMB10, PSMB2, PSMB3, PSMB5,
PSMB6, PSMB7, PSMB8, PSMC1, PSMC2, PSMC3, PSMC3IP, PSMC4, PSMC5, PSMC6, PSMD1, PSMD10, PSMD11, PSMD12, PSMD13, PSMD14, PSMD2, PSMD3, PSMD4, PSMD5, PSMD6, PSMD7, PSMD8, PSMD9, PSME1,
PSME2, PSME3, PSME3IP1, PSME4, PSMG1, PSMG2, PSMG3, PSMG4, PSPC1, PSPH, PSRC1, PSTK, PTAR1, PTBP1, PTBP3, PTCD1, PTCD2, PTCD3, PTCH2, PTDSS1, PTDSS2, PTEN, PTGDR2, PTGES2, PTGES3,
PTGR2, PTGR3, PTK2, PTK2B, PTK6, PTMA, PTMS, PTOV1, PTP4A1, PTPA, PTPDC1, PTPMT1, PTPN1, PTPN11, PTPN12, PTPN14, PTPN18, PTPN2, PTPN21, PTPN23, PTPN4, PTPN6, PTPRG, PTPRK, PTPRN,
PTPRN2, PTRH1, PTRH2, PTRHD1, PTS, PTTG1, PTTG1IP, PUF60, PUM1, PUM3, PURA, PURB, PURG, PUS1, PUS10, PUS3, PUS7, PUS7L, PUSL1, PVALEF, PVR, PVRIG, PVT1, PWP1, PWP2,
PWWP2B, PXDC1, PXK, PXMP2, PXN, PXT1, PYCR1, PYCR2, PYCR3, PYGB, PYGL, PYGO2, PYM1, PYROXD1, PYY, QARS, QDPR, QKI, QNG1, QPCTL, QPRT, QRICH1, QRSL1, QSER1, QSOX1,
QSOX2, QTGAL, QTRT1, QTRT2, R3HCC1, R3HCC1L, R3HDM1, R3HDM4, RAB10, RAB11A, RAB11B, RAB11FIP1, RAB11FIP2, RAB11FIP3, RAB11FIP4, RAB11FIP5, RAB13, RAB14, RAB17, RAB18, RAB1A, RAB1B, RAB20, RAB21, RAB22A,
RAB23, RAB24, RAB26, RAB27A, RAB28, RAB2A, RAB2B, RAB30, RAB32, RAB33B, RAB34, RAB35, RAB36, RAB37, RAB3A, RAB3GAP1, RAB3GAP2, RAB3IP, RAB40B, RAB40C, RAB42, RAB43, RAB4A, RAB4B, RAB4B-EGLN2,
RAB5A, RAB5B, RAB5C, RAB5IF, RAB6A, RAB7A, RAB8A, RAB8B, RAB9A, RABEP1, RABEP2, RABEPK, RABGAP1, RABGAP1L, RABGEF1, RABGGTA, RABGGTB, RABIF, RABL2A, RABL2B, RABL3, RABL6, RAC1, RACGAP1, RAD1,
RAD17, RAD18, RAD21, RAD21-AS1, RAD21L1, RAD23A, RAD23B, RAD50, RAD51, RAD51AP1, RAD51B, RAD51C, RAD51D, RAD51L3-RFFL, RAD52, RAD54B, RAD54L, RAD9A, RAD9B, RAE1, RAF1, RAI1, RAI14, RALA, RALB,
RALBP1, RALGAPA1, RALGAPA2, RALGAPB, RALGDS, RALGPS2, RALY, RAMAC, RAN, RANBP1, RANBP10, RANBP2, RANBP6, RANBP9, RANGAP1, RANGRF, RAP1B, RAP1GAP, RAP1GDS1, RAP2A, RAP2B, RAP2C, RAPGEF1, RAPGEF6, RAPH1,
RARS1, RARS2, RASA1, RASA2, RASA4, RASA4CP, RASAL2, RASGRF2, RASL10B, RASL11A, RASSF3, RASSF4, RASSF7, RAVER1, RB1, RB1CC1, RBAK, RBAK-RBAKDN, RBBP4, RBBP5, RBBP6, RBBP8, RBBP9, RBCK1, RBFA,
RBFOX2, RBIS, RBKS, RBL1, RBL2, RBM12, RBM12B, RBM12B-AS1, RBM14, RBM14-RBM4, RBM15, RBM15B, RBM17, RBM18, RBM19, RBM25, RBM26, RBM26-AS1, RBM27, RBM28, RBM3, RBM33, RBM34, RBM38, RBM39,
RBM4, RBM42, RBM45, RBM48, RBM4B, RBM5, RBM6, RBM7, RBM8A, RBMS1, RBMX, RBMXL1, RBP4, RBPJ, RBPMS, RBSN, RBX1, RC3H2, RCAN1, RCAN3, RCAN3AS, RCBTB1, RCC1, RCC1L, RCC2,
RCCD1, RCE1, RCHY1, RCL1, RCN2, RCOR1, RCOR2, RCOR3, RDH10, RDH11, RDH14, RDX, RECK, RECQL, RECQL4, RECQL5, REEP3, REEP4, REEP5, REEP6, REL, RELA, RELB, RELCH, RELL1,
RELL2, RELT, REPIN1, REPS1, RER1, RERE, REREP3, RESF1, RESP18, REST, RETREG2, RETREG3, RETSAT, REV1, REV3L, REX1BD, REXO1, REXO1L1P, REXO1L2P, REXO2, REXO4, RFC1, RFC2, RFC3, RFC4,
RFC5, RFESD, RFFL, RFK, RFNG, RFT1, RFWD3, RFX1, RFX2, RFX3, RFX5, RFX7, RFXANK, RFXAP, RGL1, RGL2, RGP1, RGPD2, RGPD5, RGPD6, RGPD8, RGS11, RGS5, RGS9BP, RHBDD2,
RHBDD3, RHBDF2, RHBG, RHEB, RHEBL1, RHEX, RHNO1, RHOA, RHOB, RHOBTB3, RHOC, RHOD, RHOG, RHOT1, RHOT2, RHOU, RHPN1, RHPN1-AS1, RIBC1, RIBC2, RIC1, RIC8A, RIC8B, RICTOR, RIDA,
RIF1, RIGI, RIIAD1, RILP, RILPL2, RIMBP3, RIMBP3B, RIMBP3C, RIMOC1, RIN1, RIN2, RING1, RINT1, RIOK1, RIOK2, RIOK3, RIOX1, RIOX2, RIPK2, RIPK4, RIPOR1, RIT1, RITA1, RLF, RLIG1,
RMC1, RMDN1, RMDN3, RMI1, RMI2, RMND1, RMND5A, RMND5B, RMP64, RMRP, RNASE4, RNASEH1, RNASEH2A, RNASEH2B, RNASEH2C, RNASEK, RNASEK-C17orf49, RNASET2, RND1, RND2, RNF10, RNF103, RNF103-CHMP3, RNF11, RNF111,
RNF113A, RNF114, RNF115, RNF121, RNF122, RNF123, RNF126, RNF138, RNF138P1, RNF139, RNF141, RNF144B, RNF145, RNF146, RNF149, RNF151, RNF166, RNF167, RNF168, RNF170, RNF181, RNF185, RNF187, RNF19A, RNF19B,
RNF2, RNF20, RNF207, RNF208, RNF213, RNF214, RNF216, RNF216P1, RNF24, RNF25, RNF26, RNF31, RNF34, RNF38, RNF4, RNF40, RNF41, RNF43, RNF44, RNF5P1, RNF6, RNF7, RNF8, RNFT1, RNFT2,
RNGTT, RNH1, RNMT, RNPC3, RNPEP, RNPEPL1, RNPS1, RNU11, RNU12, RNU4ATAC, RNU6ATAC, RO60, ROCK1, ROCK1P1, ROCK2, ROGDI, ROM1, ROMO1, ROPN1L, RORC, RP2, RP9, RP9P, RPA1, RPA2,
RPAIN, RPAP1, RPAP2, RPAP3, RPE, RPF1, RPF2, RPGR, RPGRIP1L, RPH3AL, RPIA, RPL10, RPL10A, RPL11, RPL12, RPL13, RPL13A, RPL13AP5, RPL15, RPL17, RPL17-C18orf32, RPL18, RPL18A, RPL19, RPL21,
RPL21P28, RPL22, RPL22L1, RPL23, RPL23A, RPL23AP53, RPL23AP7, RPL23AP82, RPL24, RPL26, RPL26L1, RPL27, RPL27A, RPL28, RPL29, RPL3, RPL30, RPL31, RPL32, RPL32P3, RPL34, RPL35, RPL35A, RPL36, RPL36A,
RPL36A-HNRNPH2, RPL36AL, RPL37, RPL37A, RPL38, RPL39, RPL4, RPL41, RPL5, RPL6, RPL7, RPL7A, RPL7L1, RPL8, RPL9, RPLP0, RPLP1, RPLP2, RPN1, RPN2, RPP14, RPP25L, RPP30, RPP38, RPP38-DT,
RPP40, RPPH1, RPRD1A, RPRD1B, RPRD2, RPS10, RPS10-NUDT3, RPS11, RPS12, RPS13, RPS14, RPS15, RPS15A, RPS16, RPS17, RPS19, RPS19BP1, RPS2, RPS20, RPS21, RPS23, RPS24, RPS25, RPS26, RPS27,
RPS27A, RPS27L, RPS28, RPS29, RPS2P32, RPS3, RPS3A, RPS4Y1, RPS5, RPS6, RPS6KA1, RPS6KA4, RPS6KA5, RPS6KB1, RPS6KB2, RPS6KC1, RPS6KL1, RPS7, RPS8, RPS9, RPSA, RPTOR, RPUSD1, RPUSD2, RPUSD4,
RRAGA, RRAGB, RRAGC, RRAS, RRBP1, RREB1, RRM1, RRM2, RRM2B, RRN3, RRN3P1, RRN3P2, RRN3P3, RRP1, RRP12, RRP15, RRP1B, RRP36, RRP7A, RRP7BP, RRP8, RRP9, RRS1, RSAD1, RSBN1,
RSBN1L, RSF1, RSL1D1, RSL24D1, RSPH1, RSPH14, RSPH3, RSPRY1, RSRC1, RSRC2, RSRP1, RSU1, RTCA, RTCB, RTEL1, RTEL1-TNFRSF6B, RTF1, RTF2, RTKN, RTKN2, RTL10, RTN2, RTN4, RTN4IP1, RTRAF,
RTTN, RUBCN, RUFY1, RUFY2, RUMY1, RUMY2, RUMY4, RUNDC1, RUNDC3A, RUNDC3B, RUSC1-AS1, RUSC2, RUSF1, RUVBL1, RUVBL2, RWDD1, RWDD2A, RWDD2B, RWDD3, RWDD4, RXRA, RXYLT1, RYBP, RYK, S100A1,
S100A10, S100A13, S100P, S100PBP, SAAL1, SAC3D1, SACK1D, SACK1G, SACK1H, SACM1L, SAE1, SAFB, SAFB2, SAMD1, SAMD10, SAMD15, SAMD4A, SAMD4B, SAMD8, SAMHD1, SAMM50, SAMTOR, SANBR, SAP130, SAP18,
SAP30, SAP30BP, SAP30L, SAPCD2, SAR1A, SAR1B, SARAF, SARDH, SARM1, SARNP, SARS1, SARS2, SART1, SART3, SASH1, SASS6, SAT1, SAT2, SAV1, SAXO2, SAXO6, SAYSD1, SBDS, SBDSP1, SBF2,
SBNO2, SC5D, SCAF1, SCAF11, SCAF4, SCAF8, SCAI, SCAMP1, SCAMP2, SCAMP3, SCAMP4, SCAMP5, SCAND1, SCAND2P, SCAND3, SCAP, SCARB1, SCARB2, SCARNA13, SCARNA16, SCARNA17, SCARNA2, SCD, SCFD1, SCFD2,
SCGN, SCLT1, SCLY, SCMH1, SCML1, SCN3B, SCN9A, SCNM1, SCO1, SCO2, SCP2, SCPEP1, SCRIB, SCRN1, SCRN2, SCRN3, SCRT1, SCRT2, SCYL2, SCYL3, SDAD1, SDC1, SDC2, SDC4, SDCBP,
SDCBP2, SDCCAG8, SDE2, SDF2, SDF2L1, SDF4, SDHA, SDHAF1, SDHAF2, SDHAF3, SDHAF4, SDHAP1, SDHAP2, SDHAP3, SDHB, SDHC, SDHD, SDR39U1, SEC11A, SEC11C, SEC13, SEC14L1, SEC14L5, SEC16A, SEC22A,
SEC22B, SEC22C, SEC23A, SEC23B, SEC23IP, SEC24A, SEC24B, SEC24B-AS1, SEC24C, SEC24D, SEC31A, SEC61A1, SEC61A2, SEC61B, SEC61G, SEC62, SEC63, SECISBP2, SECISBP2L, SEH1L, SEL1L, SELENBP1, SELENOF, SELENOH, SELENOI,
SELENOK, SELENOO, SELENOP, SELENOS, SELENOT, SELENOW, SEM1, SEMA3F, SEMA4B, SEMA4C, SEMA7A, SENP1, SENP2, SENP3, SENP3-EIF4A1, SENP5, SENP6, SENP7, SEPHS2, SEPSECS, SEPTIN10, SEPTIN11, SEPTIN2, SEPTIN6, SEPTIN7P2,
SEPTIN7P9, SEPTIN9, SERAC1, SERBP1, SERF1A, SERF1B, SERF2, SERF2-C15ORF63, SERGEF, SERHL2, SERINC1, SERINC3, SERINC4, SERINC5, SERP1, SERPINA11, SERPINA6, SERPINB1, SERPINB9, SERPIND1, SERPINE1, SERPINF1, SERPINF2, SERPINH1, SERPINI1,
SERTAD1, SERTAD2, SERTAD3, SESN1, SESN2, SESTD1, SET, SETD1A, SETD1B, SETD2, SETD3, SETD4, SETD5, SETD6, SETD9, SETDB1, SETDB2, SETX, SEZ6, SEZ6L2, SF1, SF3A1, SF3A2, SF3A3, SF3B1,
SF3B2, SF3B3, SF3B4, SF3B5, SF3B6, SFI1, SFN, SFPQ, SFR1, SFSWAP, SFT2D1, SFT2D2, SFT2D3, SFXN2, SFXN3, SFXN4, SFXN5, SGCE, SGF29, SGK2, SGMS1, SGO1, SGO2, SGPL1, SGPP1,
SGSH, SGSM2, SGTA, SGTB, SH2B1, SH2B2, SH2B3, SH2D3A, SH2D4A, SH3BGR, SH3BGRL3, SH3BP1, SH3BP2, SH3BP4, SH3GL1, SH3GLB1, SH3PXD2A, SH3RF1, SH3TC1, SH3YL1, SHARPIN, SHB, SHC1, SHC2, SHCBP1,
SHF, SHKBP1, SHLD2, SHMT1, SHOC2, SHPK, SHPRH, SHQ1, SHROOM1, SHTN1, SIAH1, SIAH2, SIDT2, SIGMAR1, SIK1, SIK2, SIK3, SIKE1, SIL1, SIN3A, SIN3B, SIPA1, SIPA1L3, SIRAL1, SIRAL2,
SIRT1, SIRT2, SIRT3, SIRT4, SIRT5, SIRT6, SIRT7, SIVA1, SIX1, SIX4, SIX5, SKA1, SKA2, SKA3, SKAP2, SKI, SKIC3, SKIC8, SKIDA1, SKIL, SKP1, SKP2, SLAIN2, SLBP, SLC10A3,
SLC10A7, SLC11A2, SLC12A2, SLC12A4, SLC12A5, SLC12A6, SLC12A7, SLC12A9, SLC13A5, SLC15A4, SLC16A1, SLC16A10, SLC16A13, SLC16A3, SLC16A5, SLC16A6, SLC17A5, SLC17A7, SLC17A9, SLC18B1, SLC19A1, SLC19A2, SLC1A4, SLC1A5, SLC20A1,
SLC20A2, SLC22A23, SLC22A31, SLC22A4, SLC25A1, SLC25A10, SLC25A11, SLC25A12, SLC25A13, SLC25A14, SLC25A15, SLC25A16, SLC25A17, SLC25A19, SLC25A20, SLC25A22, SLC25A23, SLC25A25, SLC25A28, SLC25A29, SLC25A3, SLC25A30, SLC25A32, SLC25A33, SLC25A34,
SLC25A35, SLC25A36, SLC25A38, SLC25A39, SLC25A4, SLC25A40, SLC25A42, SLC25A44, SLC25A45, SLC25A46, SLC25A5, SLC25A5-AS1, SLC25A51, SLC25A6, SLC26A1, SLC26A11, SLC26A2, SLC26A6, SLC27A1, SLC27A4, SLC29A1, SLC29A3, SLC29A4, SLC2A1, SLC2A13
